Organism: Homo sapiens
Source: Human Phenotype Ontology gene annotations

Genes with this phenotype in their diseases (8):
- MEN1 (menin 1): Multiple endocrine neoplasia type 1 (ORPHA:652, occasional)
- ATP1A2 (ATPase Na+/K+ transporting subunit alpha 2): Familial or sporadic hemiplegic migraine (ORPHA:569, occasional)
- PRRT2 (proline rich transmembrane protein 2): Familial or sporadic hemiplegic migraine (ORPHA:569, occasional)
- PLP1 (proteolipid protein 1): Pelizaeus-Merzbacher disease in female carriers (ORPHA:280229, occasional)
- CDKN2B (cyclin dependent kinase inhibitor 2B): Multiple endocrine neoplasia type 1 (ORPHA:652, occasional)
- CDKN1B (cyclin dependent kinase inhibitor 1B): Multiple endocrine neoplasia type 1 (ORPHA:652, occasional)
- CACNA1A (calcium voltage-gated channel subunit alpha1 A): Familial or sporadic hemiplegic migraine (ORPHA:569, occasional)
- SCN1A (sodium voltage-gated channel alpha subunit 1): Familial or sporadic hemiplegic migraine (ORPHA:569, occasional)

Phenotype: Decreased vigilance
A decrease in the ability to maintain sustained attention is characterized by reduced alertness.
Identifier: HP:0032044
Synonyms: Decreased alertness
Parent terms: is a Reduced consciousness
